# VRK2 (VRK serine/threonine kinase 2)

Organism: Homo sapiens
Source: KEA3, STRING library
Content: functional partners from STRING

Associated proteins (774):
A1BG-AS1, AAK1, ABCB1, ABCB11, ABCB4, ABCB5, ADAD1, ADAM2, ADAM23, ADAM30, ADAM32, ADCK1, ADCK2, ADGRA3, ADGRB3, ADGRL3, AFDN, AGBL1, AGBL4, AK4, AKAP1, AKT1, ALYREF, ANK3, ANKLE2,
ANKRD40, AP1B1, AP2B1, AP3B1, AP3B2, AP4B1, AP5Z1, ARL3, ARNT, ARNT2, AS3MT, ASPM, ATP5MC1, ATR, AXIN1, AXIN2, BAG5, BANF1, BANF2, BARHL2, BAX, BAZ1B, BCL2, BCL2L1, BCL2L12,
BCL7A, BDKRB1, BHLHE40, BHLHE41, BICC1, BMAL1, BMAL2, BMS1, BRAF, BRD2, BRINP2, BTAF1, BTRC, BUB1B-PAK6, BYSL, CACNA1C, CACNB2, CALM2, CAMK2D, CAMKK1, CAMKK2, CAMSAP2, CANX, CBLB, CCDC110,
CCDC68, CCT2, CCT4, CCT8, CDC26, CDC42, CDC42BPA, CDC7, CDH10, CDK1, CDK11B, CDK14, CDK15, CDK16, CDK17, CDK18, CDK19, CDK2, CDK3, CDK4, CDK6, CDKL2, CDKL5, CDKN2D, CENPA,
CFAP276, CFAP36, CFAP43, CHD8, CHEK1, CHEK2, CHMP1B, CHRM3, CHRNA2, CHRNB2, CHUK, CIMAP2, CKAP4, CKAP5, CLOCK, CMYA5, CNBD2, CNKSR2, CNNM2, CNPPD1, CNTN4, COIL, COPB1, COQ8A, CPVL,
CREB1, CRISP2, CRY1, CRY2, CRYBG3, CSMD1, CSNK1A1, CSNK1G1, CSNK1G2, CSNK1G3, CSNK2A1, CSNK2A2, CSNK2A3, CSNK2B, CTDNEP1, CWC27, CYFIP1, DAB2IP, DAPK3, DBF4, DBF4B, DCP2, DDX1, DDX10, DDX17,
DDX18, DDX21, DDX27, DDX31, DDX3X, DDX4, DDX5, DDX50, DDX51, DDX52, DDX54, DDX55, DDX59, DDX6, DEFB129, DGKQ, DGUOK, DHX38, DISP2, DLD, DMPK, DNAH14, DNAJB14, DNAJB4, DNAJC15,
DOCK7, DPH3, DPYD, DPYSL4, DRD2, DSG3, DUSP3, DUSP4, DUSP6, DUSP7, DUSP9, DVL1, DVL2, DVL3, DYNC1I2, DYNLL1, DYRK1A, DYRK1B, EAPP, EDC3, EEF1A2, EEF1B2, EEF1G, EFCC1, EIF2AK1,
EIF2AK4, EIF3E, EIF3F, EIF3H, EIF6, ELP1, ELP2, ELP3, EMD, EPHA10, EPHB4, EPHB6, ERBB2, ERBB3, ERBB4, ESPL1, F10, FAF2, FAM187B, FANCL, FBLL1, FBXL3, FBXO42, FBXW11, FBXW2,
FER, FES, FGGY, FOXP1, FRK, GABRA2, GABRP, GAK, GM2A, GNAL, GNB1, GNB2, GNB3, GNB4, GNB5, GNL3L, GOLIM4, GOLPH3, GPM6A, GPR149, GRID2IP, GRIN2A, GSK3A, GSK3B, H2BC12L,
H3-3A, H3-3B, H3-4, H3-5, H3-7, H3C1, H3C10, H3C11, H3C12, H3C13, H3C14, H3C15, H3C2, H3C3, H3C4, H3C6, H3C7, H3C8, H4C1, H4C11, H4C12, H4C13, H4C14, H4C15, H4C16,
H4C2, H4C3, H4C4, H4C5, H4C6, H4C7, H4C8, H4C9, HASPIN, HELT, HERC3, HES1, HES2, HES3, HES4, HES6, HES7, HEY1, HEY2, HEYL, HFE, HIVEP3, HPCAL4, HRAS, HS6ST2,
HSD17B2, HSF1, HSF2BP, HSF5, HSPA12A, HSPA4, IFNGR1, IKBKB, IKZF2, IKZF5, IL1B, ILF2, ILK, ILKAP, IP6K1, IQUB, ITIH3, ITIH4, JUN, KCNB2, KCNMB1, KCNT1, KCTD19, KDM2A, KIF11,
KIF23, KLHDC1, KLHDC10, KLHDC2, KLHDC9, KRT85, KSR1, KSR2, KTI12, L3MBTL2, LATS1, LATS2, LBR, LDHD, LEKR1, LEMD3, LIMK2, LMNA, LMNB1, LMNB2, LRRC59, LRRC8A, LRRK2, LSM8, LTV1,
MACROH2A1, MAD1L1, MAN2C1, MAP2K1, MAP2K7, MAP3K11, MAP3K13, MAP3K19, MAP3K20, MAP3K21, MAP3K7, MAP4K2, MAPK1, MAPK3, MAPK8, MAPK8IP1, MAPK8IP2, MAPK8IP3, MAPKAPK3, MAST1, MASTL, MBOAT2, MCM3AP, MESD, MET,
MMP16, MMP24, MON1A, MON1B, MRE11, MRPL15, MRPS21, MYB, MYBL1, MYO1B, N4BP2L2, NAXE, NCAPH, NCOA1, NCOA2, NCOA3, NDST3, NDUFA6, NEGR1, NEK2, NEK8, NEK9, NF1, NFATC2, NFYA,
NFYB, NKTR, NLE1, NMD3, NMRAL1, NOB1, NOTCH2NLA, NOTCH4, NPAP1, NPAS2, NPAS3, NRGN, NRXN1, NSF, NT5C2, NTMT1, NUMA1, NUP153, NUS1, OGFOD2, OPTC, PASK, PATL1, PATL2, PBRM1,
PCDH7, PCDHA5, PCNA, PCYT1A, PCYT1B, PCYT2, PER1, PER2, PER3, PFKFB2, PGAP1, PHF7, PHKG2, PI4K2B, PI4KB, PIK3C2G, PIK3R5, PIKFYVE, PIP4K2A, PIP4K2B, PIP4K2C, PIP5K1A, PIP5K1B, PIP5K1C, PIP5KL1,
PKIG, PKN1, PKN2, PKN3, PLCG1, PLCZ1, PLEKHF2, PLK1, PLSCR5, PNO1, PNPLA4, PNPO, POLDIP3, POLR1A, POLR2A, POLR3A, POLR3E, PP2D1, PPEF1, PPEF2, PPIA, PPIAL4A, PPIAL4D, PPIAL4F, PPIAL4G,
PPID, PPIF, PPIG, PPIH, PPIL2, PPIL4, PPIL6, PPIP5K1, PPIP5K2, PPM1D, PPM1E, PPM1F, PPM1K, PPM1L, PPP1CA, PPP1CB, PPP1CC, PPP2CA, PPP2CB, PPP2R5A, PPP2R5B, PPP2R5C, PPP2R5D, PPP2R5E, PPP3CA,
PPP3CB, PPP3CC, PPP4C, PPP4R1, PPP5C, PPP5D1P, PPP6C, PPP6R1, PPP6R2, PPP6R3, PREB, PRICKLE2, PRKACA, PRKACB, PRKACG, PRKAR1A, PRKAR1B, PRKAR2A, PRKAR2B, PRKCD, PRKCE, PRKCH, PRKCQ, PRKD2, PRKG1,
PRKG2, PRKX, PRSS16, PSEN2, PSMA4, PSMB6, PSMD14, PSTK, PTGS2, PTK7, PTP4A3, PTPN5, PUM3, RAB12, RAB1A, RAB33A, RAB43, RABEPK, RABGAP1, RALA, RALB, RAN, RANBP2, RASA1, RASAL2,
RASAL3, RASIP1, RASL10A, RASL10B, RBM14-RBM4, RBM4, RBM4B, RBMXL2, RBX1, RELN, RERE, RFX3, RGP1, RGS1, RGS10, RGS11, RGS12, RGS13, RGS14, RGS16, RGS17, RGS18, RGS19, RGS2, RGS20,
RGS21, RGS3, RGS4, RGS5, RGS6, RGS7, RGS8, RGS9, RHBDF1, RIOK1, RIOK2, RIPK2, RIPK4, RNASEL, RNF123, RNF13, RPAP3, RPGRIP1, RPL10L, RPL23A, RPS20, RPS3, RPS6KA1, RSRC1, RYK,
SAE1, SAR1A, SAR1B, SCN1A, SEC23A, SEC23B, SEC24A, SEC24B, SEC24C, SEC24D, SEC31A, SEC31B, SEMG2, SET, SETSIP, SKAP1, SLC25A21, SLC2A10, SLC2A12, SLC2A13, SLC2A6, SLC2A8, SLC4A10, SLC4A7, SLC6A15,
SLCO6A1, SMARCA5, SMC3, SMG1, SNRNP25, SOD1, SOD3, SORCS3, SPA17, SPATA20, SPATA22, SPCS2, SRPK1, SRPK2, SRPRB, STAMBP, STK10, STK16, STK17A, STK24, STK26, STK35, STRADA, STXBP1, SYNE1,
SYNGAP1, SYNRG, TAB1, TAF4B, TAGLN, TAOK3, TBC1D24, TBCE, TBXA2R, TCF4, TCP1, TCP11, TCP11X2, TDRD12, TEN1-CDK3, TENM4, TESK1, TFPT, TGFBR2, TGFBRAP1, TIMELESS, TLK1, TLK2, TMCO5A, TMEM161B,
TMEM183A, TMEM234, TMEM87B, TMF1, TMPRSS11A, TMPRSS11E, TMPRSS11F, TMPRSS3, TNFSF9, TNNI3K, TNRC18, TOMM22, TOP2B, TP53, TP53BP1, TPR, TRANK1, TRIB1, TRIM26, TRMT112, TRRAP, TSNARE1, TSPAN18, TSPAN6, TSPYL1,
TSPYL2, TSPYL4, TSPYL5, TSPYL6, TSR1, TTBK1, TTBK2, TTC7B, TTK, TUBA1A, TUBA1B, TUBA1C, TUBA3C, TUBA3D, TUBA3E, TUBA4A, TUBA8, TUBAL3, TUBB, TUBB1, TUBB2A, TUBB2B, TUBB4A, TUBB4B, TUBB6,
TUBB8, TUBB8B, TUBD1, TUBE1, TUBG1, TUBG2, TXK, TXNDC12, UBE2D1, UBR1, UBR2, UBXN4, UBXN7, UCK1, UCK2, USO1, USP15, USP22, USP25, UTP14A, UTP14C, VAMP7, VANGL1, VANGL2, VAPA,
VBP1, VIPR2, VPS11, VPS16, VPS18, VPS39, VPS41, VRK3, VWA1, WASF2, WBP1L, WDR64, XPNPEP3, YJEFN3, YME1L1, YTHDC1, ZIC4, ZMYM2, ZNF280A, ZNF292, ZNF536, ZNF804A, ZNF90, ZSCAN31
